Gene list: GOBP_TRANSFERRIN_TRANSPORT
Species: Mus musculus
Database: MSigDB 2026.2.Mm, GO biological process
Description: transferrin transport
Exact source: GO:0033572

Members (12):
- Arhgap1 (Rho GTPase activating protein 1)
- B2m (beta-2 microglobulin)
- Cltc (clathrin heavy chain)
- Dnm2 (dynamin 2)
- Hfe (homeostatic iron regulator)
- Lmtk2 (lemur tyrosine kinase 2)
- Myo1b (myosin IB)
- Rab11b (RAB11B, member RAS oncogene family)
- Rep15 (RAB15 effector protein)
- Snx3 (sorting nexin 3)
- Tfr2 (transferrin receptor 2)
- Tfrc (transferrin receptor)
